PC(20:2(11Z,14Z)/18:0)
Homo sapiens, Harmonizome dataset HMDB Metabolites of Enzymes

Link: http://www.hmdb.ca/metabolites/HMDB08333
Set type: metabolite
Association: protein-metabolite associations by manual literature curation
Measurement: association by literature curation

Genes (77):
- ABCB4 (ATP binding cassette subfamily B member 4)
- APOA5 (apolipoprotein A5)
- ARFGAP1 (ARF GTPase activating protein 1)
- ATP10A (ATPase phospholipid transporting 10A (putative))
- ATP10B (ATPase phospholipid transporting 10B (putative))
- ATP10D (ATPase phospholipid transporting 10D (putative))
- ATP11A (ATPase phospholipid transporting 11A)
- ATP11B (ATPase phospholipid transporting 11B (putative))
- ATP11C (ATPase phospholipid transporting 11C (ATP11C blood group))
- ATP8A1 (ATPase phospholipid transporting 8A1)
- ATP8A2 (ATPase phospholipid transporting 8A2)
- ATP8B1 (ATPase phospholipid transporting 8B1)
- ATP8B2 (ATPase phospholipid transporting 8B2)
- ATP8B3 (ATPase phospholipid transporting 8B3)
- ATP8B4 (ATPase phospholipid transporting 8B4 (putative))
- ATP9A (ATPase phospholipid transporting 9A)
- BDH1 (3-hydroxybutyrate dehydrogenase 1)
- CEPT1 (choline/ethanolamine phosphotransferase 1)
- CHKA (choline kinase alpha)
- CHPT1 (choline phosphotransferase 1)
- CLC (Charcot-Leyden crystal galectin)
- LCAT (lecithin-cholesterol acyltransferase)
- LPCAT1 (lysophosphatidylcholine acyltransferase 1)
- LPCAT2 (lysophosphatidylcholine acyltransferase 2)
- LPCAT3 (lysophosphatidylcholine acyltransferase 3)
- LRAT (lecithin retinol acyltransferase)
- LYPLA1 (lysophospholipase 1)
- LYPLA2 (lysophospholipase 2)
- MOGAT2 (monoacylglycerol O-acyltransferase 2)
- PCTP (phosphatidylcholine transfer protein)
- PCYT1A (phosphate cytidylyltransferase 1A, choline)
- PCYT1B (phosphate cytidylyltransferase 1B, choline)
- PEBP1 (phosphatidylethanolamine binding protein 1)
- PEBP4 (phosphatidylethanolamine binding protein 4)
- PEMT (phosphatidylethanolamine N-methyltransferase)
- PITPNA (phosphatidylinositol transfer protein alpha)
- PITPNB (phosphatidylinositol transfer protein beta)
- PITPNM1 (phosphatidylinositol transfer protein membrane associated 1)
- PITPNM2 (phosphatidylinositol transfer protein membrane associated 2)
- PITPNM3 (PITPNM family member 3)
- PLA2G10 (phospholipase A2 group X)
- PLA2G12A (phospholipase A2 group XIIA)
- PLA2G12B (phospholipase A2 group XIIB)
- PLA2G15 (phospholipase A2 group XV)
- PLA2G1B (phospholipase A2 group IB)
- PLA2G2A (phospholipase A2 group IIA)
- PLA2G2C (phospholipase A2 group IIC)
- PLA2G2D (phospholipase A2 group IID)
- PLA2G2E (phospholipase A2 group IIE)
- PLA2G2F (phospholipase A2 group IIF)
- PLA2G3 (phospholipase A2 group III)
- PLA2G4A (phospholipase A2 group IVA)
- PLA2G4B (phospholipase A2 group IVB)
- PLA2G4C (phospholipase A2 group IVC)
- PLA2G4D (phospholipase A2 group IVD)
- PLA2G4E (phospholipase A2 group IVE)
- PLA2G4F (phospholipase A2 group IVF)
- PLA2G5 (phospholipase A2 group V)
- PLA2G6 (phospholipase A2 group VI)
- PLB1 (phospholipase B1)
- PLCD3 (phospholipase C delta 3)
- PLD1 (phospholipase D1)
- PLD2 (phospholipase D2)
- PLD3 (phospholipase D family member 3)
- PLD4 (phospholipase D family member 4)
- PLD6 (phospholipase D family member 6)
- PLSCR1 (phospholipid scramblase 1)
- PLSCR2 (phospholipid scramblase 2)
- PLSCR3 (phospholipid scramblase 3)
- PLSCR4 (phospholipid scramblase 4)
- PLSCR5 (phospholipid scramblase family member 5)
- PLTP (phospholipid transfer protein)
- PNPLA6 (patatin like domain 6, lysophospholipase)
- PTDSS1 (phosphatidylserine synthase 1)
- SCGB1A1 (secretoglobin family 1A member 1)
- SGMS1 (sphingomyelin synthase 1)
- SGMS2 (sphingomyelin synthase 2)
